Organism: Homo sapiens
Source: Harmonizome dataset TISSUES Text-mining Tissue Protein Expression Evidence Scores
Set type: tissue
Association: protein-tissue associations from automated text-mining of biomedical literature
Measurement: association by text-mining

Genes (267):
IL3, CSF2, MYB, KITLG, CEBPE, CSF3R, CD34, ABL1, CSF1R, EVPL, RCBTB2, CD33, ZNF8, EPOR, CSF2RA, SRC, GRWD1, ITGAM, HOXD9, MPO, PRAM1, MLLT1, FLT3, STAP1, HCK,
CLEC11A, DDX10, HOXA9, IL9, FCGR1A, SPI1, FAM168A, FUT7, JAK2, STAT3, RARA, VSIR, FES, NCF2, NLRP8, BCR, PAM16, PKMYT1, CDKN2D, DYNC1I2, FUT4, MNDA, FUT9, HOXC4, MTMR11,
CNTN5, L3MBTL1, P2RY14, ABTB1, PTPN11, GATA2, ZNF7, LYN, PTPN4, FUT5, PTPRD, IL4, TNF, CCNA1, RUNX1, ZBTB16, NPM1, CYBB, GPR65, CDKN1A, HOXB8, MED10, TP53, BCL2, PTPN12,
LYZ, CRK, IRF2, KLF1, NUP214, HRAS, RASGRP4, FUT6, CD7, CREB3, CRKL, ITGAL, CCND2, DEK, AKT1, TRIM16, ULBP2, CDKN2C, IRF8, PES1, CBL, IL2, ARSI, IRF1, GATA1,
ITGA2B, CTSG, HOXC5, EMC10, EPO, PTPN7, SPIB, CXXC1, NUP98, CLEC5A, GLIS2, SELE, KDM2B, BANF1, HEMGN, JAK3, ULBP1, APBB1IP, CDK4, RETNLB, BCL2L1, BCL2L10, DECR1, BAX, IFNA1,
CAMK2B, TEC, CDK2, MLLT3, ITGA5, GRB2, HOXB7, MYC, KLRF1, FER, RUNX3, CLEC2D, ANXA8, CDC20, NLRP10, MEIS1, NRAS, KRAS, DPF2, CELA2A, GNGT1, ICAM1, ETS1, PPP1R3A, IL5,
DAXX, CD46, LCK, CSK, SRRM1, CREB3L4, ZNF35, DUSP10, POMP, SUPT20H, PRRC2A, STRBP, MNX1, CD44, TXK, CD4, HLA-DPA1, PTPRE, IL1B, LTF, CACNA2D4, GP9, CD38, IFNGR2, WEE1,
GSTA3, GSTA4, GSTA2, CD55, GSTA1, SIGLEC14, IL6, CDKN1B, STAT6, USP2, CSF1, PBX1, SRRM2, LYST, HOXB6, PAX5, FOS, TFRC, CBFA2T3, B3GALNT1, RS1, MEIS2, IFNG, TSPAN1, PTPRA,
ODC1, SCN4A, CST6, PTGER2, GP1BA, CAMK2G, IRS2, XPO1, JUN, RNASEH2A, FN1, CLEC4A, DUSP4, MIR10A, CCNB1, IL4R, USP18, TGFB1, IL18RAP, LRG1, ABL2, MVD, ITGAD, MXI1, GFI1B,
LGALS7, BACH2, NLRP2, FCN1, LPO, CPLX2, EGR1, HOXC6, CCL3L1, ELANE, DCTD, RARS1, TAL1, ZHX2, MDM2, RASA1, GPLD1, GRIN3A, ATP5PF, MAF, ATAD3A, MYBL2, STAB1, TNFSF9, ITGA4,
TRAF3, CDA, MIRLET7B, FZD5, CD19, PXN, SLC28A2, IFI16, CASP3, B2M, LSP1, DNMT1, CEBPD, MTOR, HOXC8, STAT5B, HDAC9

Gene set: myeloid cell line
